# WAY-328168

Organism: Homo sapiens
Source: Probes & Drugs

Targets (7):
- AMPC: biochemical pActivity 5.4
- IMPA1 (inositol monophosphatase 1): biochemical pActivity 7.7
- KMT2A (lysine methyltransferase 2A): biochemical pActivity 4.65
- ALDH1A1 (aldehyde dehydrogenase 1 family member A1): biochemical pActivity 4.4
- TACR3 (tachykinin receptor 3): cellular pActivity 5.86
- NPSR1 (neuropeptide S receptor 1): biochemical pActivity 5.1
- MEN1 (menin 1): biochemical pActivity 4.65
